Organism: Homo sapiens
Source: Rat Genome Database disease ontology annotations
Evidence codes: EXP inferred from experiment; IAGP association of genotype and phenotype

Genes annotated directly (1):
- KCNJ11 (potassium inwardly rectifying channel subfamily J member 11): EXP from CTD; IAGP from OMIM; IAGP from ClinVar PMID:10559219; 12 more

Disease: transient neonatal diabetes mellitus 3
A transient neonatal diabetes mellitus that has material basis in heterozygous mutation in the KCNJ11 gene on chromosome 11p15.
Identifier: DOID:0061172
Synonyms: TNDM3
Parent terms: is a autosomal dominant disease; is a transient neonatal diabetes mellitus
